Organism: Homo sapiens
Source: DSigDB
Evidence: ChEMBL activity

Targets (3):
- CYP1A2 (cytochrome P450 family 1 subfamily A member 2): AC50 501.19 nM
- CYP2C9 (cytochrome P450 family 2 subfamily C member 9): AC50 19952.6 nM; Potency 19952.6 nM
- CYP3A4 (cytochrome P450 family 3 subfamily A member 4): AC50 316.23 nM; Potency 316.2 nM

Compound: aminopurvalanol A
